Organism: Homo sapiens
Source: KEA3, prePPI library
Content: binding partners predicted by PrePPI

Interacting proteins (134):
ABL1, ABL2, AKT1, ALK, AURKA, BLK, BMX, BRAF, BTK, CAMK2A, CAMK2D, CAMKK1, CAMKK2, CCNA2, CCNB1, CCND1, CCNE1, CDK1, CDK2, CDK5, CDK5R1, CSK, CSNK1A1, CSNK1E, CSNK2A1,
CSNK2A2, CSNK2A3, DAPK2, EGFR, EPHA1, EPHA2, EPHA3, EPHA4, EPHA7, EPHA8, EPHB2, EPHB6, ERBB2, ERBB3, EZR, FES, FGFR1, FGFR2, FGFR3, FGFR4, FGR, FRK, FYN, GRB2, GRK2,
GRK5, GSK3B, HCK, HSP90AA1, HSP90AB1, IRAK1, ITK, JAK1, JAK2, JAK3, KALRN, KDM6B, KDR, KIT, LATS2, LCK, LIMK1, LRRK1, LYN, MAP3K10, MAP3K11, MAP3K15, MAP3K20, MAP3K3, MAP3K5,
MAP4K1, MAPK11, MAPK13, MAPK3, MAPK6, MAPKAPK5, MARK2, MATK, MET, MKNK1, MYLK, NEK9, NTRK1, PAK1, PAK6, PDPK1, PHKG2, PLK1, PLK3, PLS3, PRKAA1, PRKACB, PRKAR1B, PRKAR2A, PRKAR2B,
PRKCA, PRKCB, PRKCD, PRKCI, PRKCQ, PRKCZ, PRKD1, PRKG2, PTK2, PTK2B, PTK6, RAF1, RET, ROS1, RPS6KA2, SFN, SRC, STAT1, STK11, STK25, STK26, STK3, STK39, STK4, SYK,
TEC, TEK, TNK2, TXK, WNK2, YES1, YWHAE, YWHAZ, ZAP70

Kinase: STYK1 (STY kinase 1)
